PMC10204300-12967 2023 4173 MOESM1 ESM.xlsx-m6A Regulator Regulated genes-IGF2BP3 Up Genes
Homo sapiens, Enrichr library Rummagene signatures

Study: PMC10204300
Set type: gene sets mined from supplementary tables of open-access papers
Resource: https://rummagene.com/

Labelled up (48):
- ZNF670 (zinc finger protein 670)
- MGAT4A (alpha-1,3-mannosyl-glycoprotein 4-beta-N-acetylglucosaminyltransferase A)
- CEPT1 (choline/ethanolamine phosphotransferase 1)
- ENTPD1 (ectonucleoside triphosphate diphosphohydrolase 1)
- HSPA13 (heat shock protein family A (Hsp70) member 13)
- NUP37 (nucleoporin 37)
- SLFN13 (schlafen family member 13)
- CPVL (carboxypeptidase vitellogenic like)
- ICA1 (islet cell autoantigen 1)
- BCAT1 (branched chain amino acid transaminase 1)
- CDK14 (cyclin dependent kinase 14)
- IGF2BP3 (insulin like growth factor 2 mRNA binding protein 3)
- PLA2G4A (phospholipase A2 group IVA)
- ST8SIA4 (ST8 alpha-N-acetyl-neuraminide alpha-2,8-sialyltransferase 4)
- ID2 (inhibitor of DNA binding 2)
- PAQR5 (progestin and adipoQ receptor family member 5)
- NCKAP1L (NCK associated protein 1 like)
- SLFN11 (schlafen family member 11)
- DSC2 (desmocollin 2)
- SP140 (SP140 nuclear body protein)
- DOCK2 (dedicator of cytokinesis 2)
- SP140L (SP140 like nuclear body protein)
- RASSF2 (Ras association domain family member 2)
- SNCA (synuclein alpha)
- MPZL2 (myelin protein zero like 2)
- GJB2 (gap junction protein beta 2)
- IFI30 (IFI30 lysosomal thiol reductase)
- HSD17B11 (hydroxysteroid 17-beta dehydrogenase 11)
- GJA1 (gap junction protein alpha 1)
- TLL1 (tolloid like 1)
- PIK3AP1 (phosphoinositide-3-kinase adaptor protein 1)
- RBM47 (RNA binding motif protein 47)
- VCAM1 (vascular cell adhesion molecule 1)
- FANCI (FA complementation group I)
- TRIM36 (tripartite motif containing 36)
- TMEM45A (transmembrane protein 45A)
- EMB (embigin)
- SFMBT2 (Scm like with four mbt domains 2)
- LCP1 (lymphocyte cytosolic protein 1)
- BLZF1 (basic leucine zipper nuclear factor 1)
- DMXL2 (Dmx like 2)
- CHEK1 (checkpoint kinase 1)
- SPTLC3 (serine palmitoyltransferase long chain base subunit 3)
- DOCK8 (dedicator of cytokinesis 8)
- JKAMP (JNK1/MAPK8 associated membrane protein)
- NUS1 (NUS1 dehydrodolichyl diphosphate synthase subunit)
- FUNDC1 (FUN14 domain containing 1)
- GNL3 (G protein nucleolar 3)
